Foxl2 (forkhead box L2) (part 3 of 3)
Mus musculus, TFLink, small- and large-scale evidence

Targets, continued:
Rnf20, Pak1ip1, Mbd4, Zc3hav1l, Rfng, Rgma, Sesn2, Slc25a28, Dnaaf5, Dagla, Foxf2, Rpl34, Exosc4, Dph6, Alkbh8, Ttc13, Ppp2cb, Tacc1, Tsr1, Rgs9, Macrod1, Ccdc171, Wdr77, Dpp9, Hsf4,
Exoc3, Arid1b, Or4b1, Fbxl19, Arhgef10, Crb3, Akr1c20, Dhx58, Prkca, Ccdc71, Hey2, Comt, Eya1, Ei24, Ino80c, Gpr151, Lrrc2, Ranbp1, Syt11, Sh3rf1, Tyw2, Gm11168, Rragd, Zfp266, Itsn2,
Cfap126, Fam76b, Tmem183a, Ska3, Lyplal1, LTO1, Dhx9, Klhl18, Abat, Itpkb, Wdr46, Anxa1, Drg1, Gk5, B230307C23Rik, Ampd3, Rpl24, Atp6v0e, Rock1, Nop14, Pbld2, Il1r2, Zfp46, Inppl1, Cenpn,
Ints5, Gata3, Tmem208, Mpzl3, Trdn, Ccne2, Pdxk, Knl1, Socs2, Tmem68, Ccdc15, Inpp5f, Lzts2, Itgb1, Bnc2, Larp6, Fam13c, Tom1l1, Top2b, Thap3, Efcab7, E130114P18Rik, Zc3hc1, Zfp882, Arhgap24,
Hsf5, Slc4a11, Shisa5, Lrriq4, Stat6, Ylpm1, Ppp1r13l, Rpl5, Tspan32, Cdyl2, Pcgf6, Mettl6, Dpagt1, Rsbn1, Ccnd3, Pxmp2, Cdkl2, Map3k10, Klhdc2, Tars1, Zfp708, Dnm2, Rtf2, Arvcf, Drp2,
Sbspon, Spice1, Dock11, Numa1, Hdac7, Frmd4b, Tnpo2, Hoxa4, Mon1a, Nphp3, Bnip3l, Calr3, Lrrc18, Ncapd2, Eea1, 4930408O17Rik, Orc4, Mapk6, Rpa1, Cxcl1, Pcbp1, Trim23, Gcc2, Bcl2l13, Gpr180,
Tamalin, 4930519P11Rik, Prr3, Ak6, Rab35, Hdlbp, Cnbd2, Zkscan8, Hoxc4, Psmc2, Abr, Vps45, Dym, Nars1, Or5h19, Pxylp1, Asf1a, Bet1l, Qtrt2, Trp53bp1, Ipo7, Pcdh9, Kcnab1, Dynlt1, Trp53bp2,
Lats2, Rnf40, Fgfrl1, Zfp668, Npy, Xkr6, Epc2, Galc, Traf7, Fnbp4, Oit3, Ccdc122, Hic1, Clcf1, Akirin2, Vps72, Nsun7, Btbd9, Mycn, Igfbp2, Fam227b, Yeats2, 1500011B03Rik, Grn, Ints13,
Lman2l, Rdm1, Sgk1, Gtf2e2, Atg16l1, Fam120a, Abca1, Melk, Tor1aip1, Mbtd1, Wnk1, Golga3, Dbt, Herpud1, Klf3, Cltc, Phlpp2, Brd2, Zc2hc1c, Mmp10, Tomm5, Dnajc6, Gm9945, Ppp6r1, Ppp3ca,
Zmat3, Wbp1, Snx12, Nup188, Nsfl1c, Zfp251, Prelid3b, Ccm2, Myo18a, Nup54, Hapln1, Atox1, Nox4, Ndufb3, E130116L18Rik, Zbtb42, Me2, Dlg1, Nr0b2, H2ac23, Ube3c, Plp2, Bsg, Cd36, Nars2,
Dctn2, Lrrc8a, Senp3, Coq8a, Ebag9, Sult1b1, Tmem164, H2-T24, Slc18b1, Rhpn2, Dlgap3, Txndc5, Lrrc42, Snd1, Sipa1l1, Lin54, Aldh9a1, Nfe2l1, Usp6nl, Anapc2, Sfrp1, Mrfap1, Seh1l, Mrpl11, Gabpb1,
Plac8l1, Grsf1, Nono, Aldoc, Cdkal1, Fosb, Pcca, Coil, Apobec1, Lhb, Xrn2, Zfp1, Ptpn5, Dnhd1, Pmp22, Irs1, Uxs1, Smyd3, Cadps2, Zc3h7a, Armh1, Sfpq, Fam187b, Trgj2, Or4a47,
Actr3b, Htr6, Dyrk1a, Kdm2b, Leng1, Tada1, Mrto4, Acot4, Tbrg4, Gm37988, Zranb2, Lrrc58, Fam216a, Gpr19, Csnk1a1, Cdk5, Cox7a2, Ostc, Spred1, Cask, Nus1, Rora, Zfp24, Psmd4, Lats1,
Zswim4, Rnf149, Atrx, Incenp, Tex30, Trip6, Acyp2, Ndfip1, Mafg, Ppp1r16a, Mterf2, Akt1, Zer1, Osgep, Med6, Pnrc2, Zfp260, Klhl28, Map2k3, Rtel1, Oasl2, Ddah2, Kpna7, Dusp11, Ctif,
Cmtm7, Nod1, Septin8, Klhdc1, Fam180a, Twnk, Rrp7a, Pam16, Mpv17l2, Gtpbp1, Cers4, Rpl7, Fut10, Ilf3, Atp6v1a, Myo5b, Lemd3, Map3k1, Myh9, Bicd1, Lhfpl6, Nsl1, Slc19a1, Rgs10, Diaph3,
Zpbp, Tspyl4, Iars1, Wtip, Tspan9, Vgll4, Zeb1, Jup, Myd88, Pde5a, Slc39a10, Eef1g, Nudt19, Ube2t, Zfp995, Mettl26, Psmd1, Hif3a, Tmem219, Leng8, Lca5, Zyg11a, Ccne1, 9130213A22Rik, Txndc2,
Vmn1r212, Ypel5, Mycbp2, Pot1b, Eef1d, Ier5l, Zzz3, Prdm6, Scap, Cd63, Blvra, Mdc1, Colgalt2, Ddx46, Efcab11, Col25a1, Ppie, Sh3tc1, Bcap29, Adcy7, Cbfa2t2, Usb1, Cavin2, Pum1, Padi1,
Pdcd6, Rexo4, Il23a, Trim7, Adcy10, Hectd4, Adcy9, 4930523C07Rik, Gss, Cmtm2a, Sash1, Mcm7, Kpna4, Nedd8, C2, Snrnp200, Eif2a, Ubald1, Patz1, Padi3, Ptcd1, Rad1, Ppa2, Scamp4, Tspan6,
Gnl2, Polr1d, H2ac11, Mrpl1, Spaca1, Chd7, Depdc5, Rictor, Imp4, Camp, Ndor1, Megf8, Arnt2, Laptm4a, Morc3, Gpc2, Ercc6, Slc35e3, Kcnh2, Dap3, Cenpl, Ndufb9, Agrn, Mms22l, Nkain2,
Dnajc8, Rxra, Sharpin, Smurf2, Cfi, Ikzf2, Mapk8, Clptm1, Ppp1ca, Caprin2, Fxyd1, Dph5, Phrf1, Ect2, Ddx19a, Lamtor3, Homer3, Art5, Zfp26, Ube2r2, Intu, Astn1, Eif2s3x, B930094E09Rik, Strbp,
Gnpda1, Clba1, Wbp4, Pfkfb3, Atp23, Ust, Fsbp, Gramd2b, Abca6, Zbtb44, Enkur, Rbm46, Nap1l3, Farsb, Slc25a42, Nsd2, Lamtor4, Dnaaf10, Ndufb8, Hectd1, Oxr1, Pcnx3, Mn1, Tsnaxip1, Cep131,
Rapgef2, Unc45a, Ptprd, Chd1l, Rhoa, Hspb8, Ago1, Slc25a45, Cox11, Sugct, Pla2g2c, Phkb, Vwa5a, Tdp2, Gtf2ird1, Foxd1, Grm3, Mrpl17, Stxbp6, Nit2, Sfrp2, Rccd1, Wdsub1, Sf1, Zfp637,
Pik3r1, Dmac2, Gtpbp6, Garem1, Bbs10, H6pd, Phf13, Ppp1r37, Prkar1a, Fxn, Suz12, Ulk2, Tmem178, Anapc13, Atp5mj, Snw1, Slc4a1ap, Pebp1, H1f1, Frmd6, Myo5a, Rtn4, Cebpzos, Boll, Foxk2,
Stard5, Etv3, Tstd2, Galnt16, Bcl11a, Camk2g, Maip1, Hspa1l, Zfp941, Krtap7-1, Plekhb1, Rsf1, Prrc1, Ror2, Tnfaip6, Batf3, Zfp975, Tmsb15l, Ddx31, Gnl1, Lmbr1, Mllt1, Ahsa2, Kif26b, Eif2b3,
Galk2, Gpx1, Snrpf, Calm3, Pign, Atoh1, Gca, Calcrl, Rbbp4, Ube2j2, Pigl, Tube1, Ephb4, Olfml2b, Cog2, Zfand1, Zscan21, Ubc, Dnajc17, Mapt, Lsm1, Adam17, Fbxo9, Six5, Lpgat1,
Rab21, Thap1, Ddx47, Tle6, Sec24d, Grik5, Mis18bp1, Plppr4, Irak2, Ube2m, Mllt3, Gm26596, Leprotl1, Ccdc174, Antxr2, Hlcs, Usp34, Zfp688, Vps13d, H2bc12, Fip1l1, Snai2, Oasl1, Zfp248, Rps29,
Lyrm4, 4930503L19Rik, Elovl1, Rnf123, Jmjd8, Mmp25, Tmem128, Rap2a, St7, Kansl1, Mrgbp, Elf1, Nob1, Mast2, Pja1, Apool, Xndc1, Tmed9, Vipas39, Plcd4, Ttll10, Tas1r1, Stx5a, Hnrnpll, Myf6,
Nemp1, Msrb3, Rasgef1a, Bcl10, Lmnb1, Cnih1, Tpd52l2, Fgf2, Zbtb17, Kcnq2, Elovl5, Ndufa5, Lrguk, Becn1, Map2k2, Aktip, Prr14, Zkscan5, Dgkz, Angpt1, Or1e22, Hspa4, Wdr83os, Camsap1, Larp7,
Dazl, Baz2a, Btbd3, Bambi, Rras, Rnf38, Myh14, Degs1, Ago2, Eme2, Zmym4, Ntan1, Pgm5, Elavl2, Ciao1, Adgrl2, Ppp1r3f, Epb41l5, Mtmr2, Gm9925, Tigar, Heatr5b, Rasgrp3, Mcoln1, Orai3,
Cemip, Tulp4, Vps36, Acaa1a, Pcna, Ptpn2, Taf7l2, Ap4b1, Shroom4, Fry, Fntb, Prickle1, Trim62, Cdv3, Ube4b, Glo1, Lyrm1, Mex3d, Apbb1, Rdh13, Xpa, Fgfr1, Fam193a, Ces1e, Tln1,
H1f0, Gpr137c, Asb3, Dhx40, Casp6, Gsap, Kalrn, Mgat5, Cmc2, Nenf, Dscam, Arhgef19, Dbi, Pomgnt1, Clint1, Ints11, Zbtb45, Sav1, Ppfia2, Sptbn1, Odf2l, Gnas, Niban1, Atg13, Klhl17,
Ube2s, Psmb6, Crebzf, Fundc2, Etfa, Atp5po, Timm29, Elf2, Itga1, Poglut2, Atad2, Ahctf1, Gm42957, Crybg1, Tomm22, Rcor2, Pum2, Mmp28, Mia2, Gatc, Tmem168, Dlg5, Polr3e, Ly75, Trp53rka,
Prdm4, Nufip1, Rffl, Zfp84, Ltbr, Rps2, Psat1, Naif1, Ttc14, Ssbp3, Runx2, Mtrr, Kdm4a, Rbm15b, Il1rapl1, Zswim8, Zfand3, Aff1, Fbxo30, Dync2li1, Kbtbd7, Dnlz, Usp38, Camk1g, Dclre1b,
Ern1, Degs1l, Elf3, Tshz3, Iffo1, Stpg2, Fkbp3, Hibch, Pex14, Hacl2, Pde1b, Nobox, Stx2, Tgif1, Dusp7, Amotl1, Cip2a, Frmd5, Focad, Zmym2, Nek8, Lsm2, Gpbp1, Bcl2, Pik3r2,
Tspoap1, Elfn2, Kat14, Als2, Cat, Mlst8, Dsp, Stx6, Taf5, Nol6, Osbpl6, Ccdc62, Smarcd3, Dlec1, Hspd1, Ncbp2as2, Abcc6, Cit, Kxd1, Rps17, Ocrl, Riok2, Rps18, Zfp788, Rpl3,
Ptp4a1, Larp4, Cald1, Fnta, Tsfm, Hnrnph3, Kdm6a, Sec24b, Mettl4, Atp7b, Ccbe1, Insc, Acox1, Phtf2, H2bc18, Myo9b, Golga7, Ywhah, Gm28047, Ankrd9, Ppox, Nsmce4a, Tmem263, Tmem82, Tmem131,
Tmem63a, Sema3b, Polr2a, Tnfaip3, Trmt10a, Myo10, Zfp236, Scmh1, Ubqln1, Ca9, Zbtb5, Nbea, H2az1, Ndufaf1, Fam124a, Kbtbd2, Mettl9, Pdgfa, Mfap1b, Cwc15, Eif5a2, Larp1b, Sorbs2, Brd4, Dbn1,
Vwc2, Pate1, Rhno1, Plec, Metap1, Tmem147, Hibadh, Mras, Fhad1, Pnpt1, Tmem62, Polr3c, Ddx19b, Pycr2, Pals1, Sh3bp5l, Rab11fip2, Pou2f1, Tcerg1, Ormdl3, Fsd1, Clcn3, Mepce, Ldb1, Apex2,
Xpo7, Dimt1, Casz1, Ubxn8, Eed, Ubap2l, Snrpd1, Ramacl, Zfp457, Nek11, Srgap1, Ocel1, Kif13a, Hexim1, Homer1, Fubp1, Ppp1r15b, Nup153, Cog6, Tob1, Marchf5, Cherp, Frat2, Fam229b, Babam2,
Grb2, Yy1, Scn3a, Cisd2, Slc25a4, Nr5a1, Znrf2, Bmpr1b, Sin3b, Ubtd1, Adgrg6, Taok3, Plekha2, Cenpu, Tcaim, Rap1a, G2e3, Rps14, Cnn3, Lrrc4c, Nploc4, Cyp4f13, Ift20, Gm28778, Plekhm1,
Slc25a40, Pet117, Raver1, Stag2, Chfr, Zfyve16, Spaar, Samd10, Pms2, Bcar3, Mau2, Tbc1d9b, Lsm6, Plekha4, Zfp628, Nrxn2, Arid4a, Cwc27, Bod1, Banp, Bbs5, Phldb2, Mvb12b, Ddx3x, Gna14,
Pwwp3b, Vstm4, Zfp592, Uap1, Ppp2r3c, Cdiptos, Tubd1, Prcp, Tyw3, Acy3, Trank1, Trib2, Bcl2l11, B4galt4, Met, Hsd17b14, Hmcn1, Zranb3, Pcbp3, Rps16, Trp53inp1, Cant1, Ppip5k2, Ints14, Ascc1,
Tatdn2, Sorbs3, Ptges3l, Nckipsd, Sephs2, Hgsnat, Emilin3, Aarsd1, Prcd, Jkamp, Ntm, Ebf4, Chp2, Timm8b, Atp5pb, Gpatch3, Scd4, Gm10719, Nabp2, Zscan2, Tgfbi, Mrps10, Tspan15, Dusp3, Surf1,
Ubtd2, Acadl, Omd, Agtrap, Stat5a, Defb25, Mrpl45, Gbe1, Lfng, Snx9, Gm26938, Tia1, Maco1, Slc2a13, Msantd2, Trp53rkb, Wdr25, Cep162, Cramp1, Unk, Foxn2, Aamdc, Rps11, Cstf2t, Ccdc88c,
4921508M14Rik, Inpp1, Mgrn1, Cfap161, Mrrf, Zic3, Calm1, Tmem175, Tmx4, Dicer1, Zfp58, Cdc23, Ddx10, Bfsp1, Anxa3, Fbxl20, Mllt11, Klhl26, Slx4, Hmgn5, Stxbp1, Eef1akmt4, Asgr1, Gmeb1, Cyhr1,
Wdr26, Coro1c, Mastl, Cds1, Irf2bp2, Inpp4b, Clec2d, Rock2, Adck2, Ap3b1, Sos2, 1700028K03Rik, Skp2, Tbc1d23, Skic3, Abcf1, Oas1c, Hoxa10, Ift52, Zfp182, Per1, Mpp3, Fkrp, Stx3, Zfp407,
Atp9a, Mtmr9, Fbxl9, Zfp2, Gm27029, Myo1a, Nusap1, Snx10, Kctd13, Barhl1, Emc3, Mon1b, Kiz, Dpy19l4, Rxrg, Eif5, Slc39a6, Tinagl1, Abcd3, Eif3a, Spdye4b, Junb, Mmgt1, Vcpip1, Adamts7,
Golm2, Rnasel, Dyrk2, Exoc2, Tmtc1, Garre1, Etnk2, Mamstr, Kmt5c, Prkrip1, Cd276, Llph, Eif1, Dok6, Spsb2, Ubald2, Nup107, Hoxa11, Pdk3, Tarbp2, Supt5, Bmpr1a, 2310002L09Rik, Nmnat2, Ago3,
Lztr1, Csrnp3, Ralgapb, Epb41l4a, Gbp8, Prr13, Airim, Plod3, Hsf3, Begain, Smim19, Cyp4b1, Zfp36, Sowahc, Topbp1, Rpl39, Ctnna3, Deaf1, Stra6, Gm11175, Cul2, Gm20422, 1110004F10Rik, Atf1, Fra10ac1,
Rcn1, Aifm1, Gmeb2, Prep, Furin, Coxfa4l3, Dock7, Phf14, Hdgfl2, Atxn7l1, Gpr160, Swt1, C1qbp, Krr1, Tbc1d24, Rab13, Zfp444, Utp23, Gm9776, Cdk12, Foxi3, Selenot, Rcc1, Rad51ap2, Fgf18,
Rnf31, Dr1, Usp36, Zfp839, Ppp1r2, G6pc3, Mbnl1, Gns, Arpc1a, Mlx, Sla, Sphk1, Hcar2, Vps50, Mmut, Srsf6, Utp11, Grp, Psmb7, Thbs1, Rhoq, Iqce, Zfp319, Hs6st3, Zfp473,
Men1, Ifrd1, Efna5, Maoa, Sim1, Selenow, Thsd7a, Taf15, Ugp2, Kbtbd8, Tmem167, Vwf, Atp6v0a1, Ccdc18, D3Ertd751e, Pef1, Rbmx, Calu, Prpf40a, Spmip7, Nsmce3, Eif2ak4, Nsmaf, Acad9, Prxl2b,
Ptma, Dcaf5, Fam78b, Ogfod1, Or8h6, Stx16, Ccpg1, Kdm4b, Pgap2, Twf2, Hoxa1, Slc60a2a, Pigk, Ndufaf8, Gria2, Atg7, Erbin, Cxxc5, Cers5, Myo7a, Fam228b, Cpsf2, Cdk13, Invs, Stk31,
Ermp1, Cers2, Urod, Prkar2a, Drc3, Zfp11, Birc2, Pxdn, Utp18, Ezh1, Hddc3, Ptpra, Slc35d1, Rfc5, Ung, Tgfb2, Pde6d, Rnf167, Palld, Rcc2, Kdm5b, Zfp395, Pcyox1, Glcci1, Tmem179b,
Heph, Pura, Glce, Basp1, Anp32e, Slc31a2, Cnst, Stx1a, Proca1, Gba1, Zfp30, Mzt1, Gkap1, Asb4, Tmem258, Malrd1, Rad9b, Ankra2, Igfbp4, Dmtf1, Lce3a, Flnb, Tmem59, Zfp74, Phf8,
Ssbp4, Srsf9, Rbm41, Mrps5, Rac1, Ubqln2, Rps8, Foxp1, Abraxas1, Vma22, Tmem140, Pbx3, Zbtb7b, Dennd5a, Bnip1, Fzd2, Wdfy2, Pax6, Ncoa2, Gnpnat1, Enkd1, Atf7ip, 4931422A03Rik, Pdgfra, Tusc2,
Mrpl4, Nipsnap2, Med18, Procr, Ston1, Filip1, Mfap3, Artn, Pde4d, Aspm, Rubcn, Gm5111, Slirp, Tec, Slc5a11, Slc43a3, Rps9, Nfil3, Senp7, Lrsam1, Brf2, Pcbd2, Luc7l3, Nabp1, Cacnb4,
Ppig, Prorsd1, Spata24, Farp1, Msh3, Ttc39d, Prkacb, Negr1, Pafah1b3, Agbl3, Tomm7, BC034090, Slc20a1, Kctd9, Fancc, Ppt2, Calcoco1, Asrgl1, Cfap61, Gpsm1, Nkiras2, Impdh1, Hsp90ab1, Slc35a5, Fam227a,
Ccnk, Myef2, Rabep2, Wipf1, Eef2k, Gm10549, Mmab, Guf1, Cabin1, Rbfox2, Exosc3, Lcor, Chd2, Mta1, Gpatch11, Trnau1ap, Tcea2, Rtca, Sdf4, Slc39a8, Syncrip, Lcp2, Sesn3, Wfdc3, Arih2,
Dcaf12, Fam107b, Gpr107, Tfip11, Crb1, 6820408C15Rik, Pde12, Vps16, Cd82, Rbl2, Hspa1a, Samd5, Brox, Ttc21a, Cactin, Jmjd1c, Dhx37, Dgcr2, Fau, Lrrc56, Ap2m1, Tmem170, Ablim2, Gm1043, Ikzf4,
Smad7, Pabpn1, Rbks, Rwdd1, Sin3a, Epg5, Nap1l4, Tcfl5, H2bc22, Smarcb1, Egr2, Tcea3, Fas, Mtnd2, Shb, Pi4k2a, Pccb, 4931429L15Rik, Epc1, Mapk14, Prpsap2, Mbnl2, H2ax, Fbxl3, Clip1,
Lrriq3, Egr1, Zfp414, Rnpepl1, Kcnmb4, Arpc2, Ak4, Rab3ip, Atg2a, Ctu2, Btf3l4, Eif4enif1, Zfp784, Esyt1, Spata4, Sgk3, Casp9, Chm, Dgat2l6, Atg4c, Mrm3, Catspere2, Spc24, Eef2kmt, Sigmar1,
Ddx52, Itpka, E2f2, Slc2a6, Eln, Fcho1, Fam161b, Rmnd5b, Lmf1, Zcchc2, Mtnd1, Rfxap, Fgf11, Ptpn1, Six3, Zbtb6, Upp2, Alg14, Wdr75, Slc25a19, Zhx3, Cic, Uqcrh, Meaf6, Fmo5,
Ypel3, Tmem41b, Sort1, Ndc1, Med12l, Cep290, Zscan29, Gcsam, Cdc42bpa, Rbms1, Prmt7, Pgap4, Akr1a1, Rps12, Tmem25, Snx7, Akt3, E2f4, Cux1, Zfp760, Tspyl2, Nfxl1, Haspin, Vamp4, Mfn2,
Psme4, Hes1, Dnaja1, Yeats4, Tsen34, Tmem229b, Lrrc40, Hoxa5, Os9, Tzmp1, Stk39, Dcun1d1, Fam91a1, Ttc23, Ftsj3, Plekho1, Rassf2, Gramd1b, Ptcd2, Srek1ip1, Mrps17, Tg, Slu7, Klhl29, Cuedc1,
Pbxip1, Kmt2e, Fasn, Zdhhc23, Spin1, Tceanc2, Ranbp9, Sdhaf3, Asah1, Ppp2r5c, Gphn, Fscn3, Cyb561, Hpd, Taz, Pmpcb, Smpd2, Atl2, Rps27a, Lrrc49, Zbtb1, Micos10, Gpr156, Pip4p2, Ate1,
Zfp160, Ttll1, Adprm, Tmtc2, Dock1, Itga8, Mx2, 3110070M22Rik, Ankrd39, Ctps1, Tmem243, Cysrt1, Sbsn, Lrrc75a, 4833439L19Rik, Tnfsfm13, Gab3, Tmco1, Tti2, Rexo2, Znhit3, Mafk, Zfyve1, Ikzf5, Taf4b,
Zswim3, Ubl5, Rab23, Gga1, Morc2a, Sf3b2, Rapgef4, Ptch1, Mob2, Kbtbd4, Dipk1c, Slc36a4, Ttc32, Chchd5, Fdx2, Zfp639, Dmrtb1, Igsf9b, Sdad1, Hmgn2, Bscl2, Dclre1a, Tox3, Tbc1d31, Tmem267,
Ccdc124, Nsun6, Igkv8-28, Irak1, Defb45, Pdss2, Tmem160, Tmem165, Ube2i, Ccdc59, Ndufs8, Nipal3, Clpx, Shfl, Yipf2, Smcp, Cnksr3, Snx21, Gen1, Serp1, Gemin5, Ccdc77, Lmln, Arhgap10, Fndc7,
Plaat5, Armc8, Ppp1r12a, Selenos, Sde2, Rab30, Zmat4, Tbc1d10a, Gfra3, Trmt10c, Vhl, Ism2, Mynn, Capn15, Fbxo17, Cwc22, Arhgap19, Svopl, Ankrd24, 1810010H24Rik, Ccdc136, Tmem87b, Tox4, Armcx3, Sardh,
Cnot2, Slc7a2, Ltbp1, Prr11, Zkscan17, Fggy, Tgs1, Mif, Izumo4, Zmat2, Dph3, Dram2, Calm2, Pate2, Tbcd, Kctd12, Tyms, Mrpl39, Rhoj, Samd15, Tgm2, Rint1, Dusp10, Aldh1a1, Gabpa,
Gucy1a1, Ap2a1, Pcif1, Srpra, Zfp579, Rgs22, Prdm2, Nosip, Cdpf1, Tox, Fpgt, Akr1b10, Tapbp, Eda2r, Atp6v1b2, Kndc1, Snx3, Ehd3, Erc2, Kcne3, Map4k5, Slc41a1, Ccdc127, Tspan12, Fdft1,
Paqr3, Ccdc83, Tulp1, Usp43, Itgb8, Ftl1, Fbxo32, Cops7b, Rpl22l1, Ccdc190, Trit1, Lima1, Ift46, Bicc1, Rnaseh2b, Rap1gds1, Tmem150a, Med16, Mrpl41, Gm21985, Tbc1d7, Ccnd1, Oat, Aqr, D930048N14Rik,
Mdh1, Znfx1, Actn1, Prmt3, Stag1, Rnasek, Fis1, Foxf1, Atf2, Arsa, Mfge8, Ttc33, Slc2a5, Edem3, Gm42791, Igf2, Hspbap1, Hacd1, Elp6, Ecsit, Trim47, Tinf2, Oplah, Ptpdc1, Sult2a7,
Vps37a, Lbh, Zdhhc16, Rida, Eif4a2, Rnf10, Ccnjl, Adgra2, Papola, Tgfbr3l, Epn3, Fcmr, Mtch2, Tmem127, Dclre1c, Agpat1, Rdx, Zeb2, Gm20730, Itfg1, Scyl1, Camsap2, Heca, Ndufab1, Ro60,
Exosc9, Efcab3, Mrpl44, Hps4, Gas2l1, Plxna1, Smu1, Vwa8, Zdhhc3, Gclm, Upf3b, Cotl1, Rnf122, Tnni3k, Nfasc, Ece1, Tmf1, Pggt1b, Postn, Eef1akmt2, Trabd2b, H2bc14, Cry1, Zfp423, Krt18,
Tfap2c, Smyd5, G3bp2, Uba2, Sema4b, Syf2, Med4, Herc6, Arfgef3, Lancl2, Rbm5, Phb1, Snrpb2, Cited4, Gm10720, Lrch3, Dclk2, Ptpn4, Inpp5a, Asb6, Brpf1, Mtbp, Memo1, Lat2, Igbp1,
Rhoc, Tcea1, Gpcpd1, Cenpo, Eif4g3, Hif1a, Tsen54, Foxred1, AW146154, Birc3, Mme, Thnsl2, Asl, Gnat2, Ankrd40, Cdk9, Zfp593, Pex1, Prok2, Tmem156, Nkain3, Sacs, Slf2, Traf2, Iscu,
Rcbtb1, Cep57l1, Arl14, H13, Mnt, Tcirg1, Pou3f3, Fyco1, Mtg2, Aoc1l3, Kmt2d, Pttg1, Sbds, Zfp212, Usf1, Vmp1, Poln, Lrrc10b, Nfic, Flywch1, Ypel4, Pmm1, Rcbtb2, Micos13, Bmf,
Spag9, Wapl, Lrp6, Letm2, Ehmt1, Il4ra, Vopp1, Bach1, Fancl, Rbm14, Odf2, Slc2a12, A730061H03Rik, Odad4, Insig2, H4c1, Zfp292, Odad1, Cdca5, Rpl35a, Sirt6, Map3k7cl, Emx2, Gm10135, Pfkfb1,
Ebf3, Xpnpep1, Slc6a8, Zfp609, Mrpl3, Psmg2, Sfmbt1, Rps26, Rab2b, Mrps23, Rpl37a, Mpnd, Fbxo7, Plag1, Adpgk, Serinc4, Mknk1, Vdac3, Cd302, Csnk1d, Elp4, Kif18b, Rmdn1, Tle4, Nudt21,
Depdc1a, Gramd1a, Timcc, Zbed4, Hid1, Jmy, Pcdhga6, Tns1, Atp6ap1, Smad3, Npl, Arhgef4, Hspa9, Arl3, Ccnl1, Lsm14a, Herc1, Lmo2, Zkscan16, Rpe, Acaca, Utp4, Atp2b2, Zscan25, Plppr1,
Slc35f5, Pcmtd2, Rdh16f1, Kntc1, Pank2, Rnf19a, Ilrun, Nr2f2, Zfp335, Nudc, Tmem170b, Cdc16, Atp11c, Plagl1, Ift70a1, Map9, Ncstn, Zfp949, Tnrc18, Mafb, Rabggtb, Spopl, Cdt1, Mettl15, Carm1,
Elovl2, Pdzrn3, Zwint, Rnf32, Slc35e2, Oas1b, Trim16, Ulk1, Apon, Jmjd7, Fbxw17, Snapin, Ttc21b, Ncam2, Sbno1, Slc39a13, Skida1, Mtcl2, Npepl1, Tmem40, 1600014C23Rik, Rptor, Spint1, Fmc1, Hipk1,
Cpt1a, Dzip3, Mtss2, Commd4, Clpsl2, Fyn, Grb10, Irf2bpl, Snrk, Eya4, Dab2, Adam22, Per2, Cnpy3, Cetn4, Txndc16, H1f10, Bicdl1, Sbf1, Gm12830, Eipr1, Zfp689, Cpeb4, Aplf, Asap1,
Snrnp25, Rrn3, Nacc1, Rreb1, Exoc1, Cacfd1, Dalrd3, Tbl3, Zfp276, Shld1, Rps15a, Ramp1, Nub1, Mterf3, Eif4e2, Ston2, Katnal1, Amy1, Synj2bp, Chil4, Sowahb, Zfp513, Socs5, Tmem217, Zfp874b,
Ube3b, Zmym3, Eya3, Polr3b, Sars1, Zfp169, Ttk, Gna13, Cnot4, Slc44a1, Ankfy1, Ephx4, Dguok, Zfp78, Ccsap, Fzd10, Capsl, Bach2, Zfp329, Secisbp2, Manba, Acot10, Ublcp1, Senp8, Hecw2,
Tax1bp1, Klhl38, Btbd1, Oxsr1, Emp1, Arpc3, Tmc2, Tcf25, Snip1, Xpnpep3, Cox10, Atp1b3, Tfdp2, Tgfbrap1, Napb, Yars1, Sox12, Srsf11, Ark2n, Tex2, Nrip2, Eef1b2, Tpt1, Cdc73, Scarb2,
Kat8, Nkapd1, Sumf2, Dcaf1, Nup37, Aoc1l1, Dlx3, Tbr1, Sema3f, Rufy3, Ankrd16, Ctdsp1, Cdin1, Tmem167b, Gtf2h5, Trmt2a, Rragc, Ipo8, Hormad2, St8sia4, Usp1, Cdan1, Nfyc, Slc25a36, Tpd52,
Fbxl5, Mkrn1, Kat2a, Huwe1, Tead2, Il10rb, Hnf1b, Zfp536, Pon3, Tomm40, Fhit, Eeig1, Ttc34, Cib2, Fbxo33, Lpar3, Zfp282, Pdcd11, Cflar, Plin2, Usp33, Proser1, Snhg16, Sppl2b, Katnb1,
Styxl1, Ccdc9b, Dst, Tubgcp5, Zfp781a, Chek2, Vnn3, Kcnk5, Rab6b, Vcf1, Plscr2, Cnot10, Slc25a27, Krtap28-13, Tmem203, Dffb, Fgf4, Oga, Prrt1b, Bcl7c, Slc39a3, Htatsf1, Bmp6, Nat10, Mief1,
Numbl, Pomt2, Slc9a8, Mcm3, Abcf3, Kctd10, Skp1, Map3k5, Kdm1a, Akr1b8, Icam5, Rai1, Nras, Slc66a1, Dhx36, Ctcf, Fubp3, C2cd3, Ska2, Il33, Cyp19a1, Stau1, Grin2b, Zfp12, Klhl12,
Rassf3, Tmbim4, Isoc2b, Nasp, Dctn6, Pus1, Crcp, Foxb2, Pctp, Sh2b1, Dis3, Carmil1, Hdac5, Fdx1, Lnx2, Eef1a1, Msrb2, Slc35b3, Zfp942, Prmt9, Plpp5, Tmem222, Ano4, Neu3, Pigu,
Pcdh10, Morf4l2, Dsg2, Bptf, Vav3, Enoph1, Zfp617, Nfs1, Srxn1, Dnmt3a, Cacna1d, Klf9, Arhgap20, Ccdc69, Cdh1, Dusp2, Myo6, Prrg4, Ica1, Rfc1, Ubp1, Fars2, Acer2, Nr4a1, Nbr1,
Zfp367, Rufy1, Gabrb1, Rpl27, Ears2, Ubb, Arpc4, Fam78a, Ppp4r3b, Gsta3, Anapc5, Sema3a, Sema6a, Brd9, Gadd45a, Rab4a, Ezh2, Cstb, Rpl26, Tmem260, Kbtbd12, Cep76, Camta1, Klhdc8b, Dstn,
Xylt1, Ak3, Tatdn1, Tmem106b, Ptpa, Snai3, Ndufa8, Dpy19l1, Ube2v1, Dcaf4, Ovol2, Tapt1, Gpx4, Stxbp5l, Sgf29, Pcnx4, Ndufa9, Dcaf17, Gpr155, Elp3, Ablim3, Prlr, Atn1, Ngrn, Ccdc73,
Prdx1, Asphd1, Mpc1, Napepld, Sugp1, Ndel1, Crip3, Nt5c2, Rnf145, Cep72, Stk10, Timm10b, Clpb, Coa5, Psen2, Rnf130, Fbxl12, Slc22a4, Adgra3, Brme1, Rnf170, Vangl2, Kpna3, Ginm1, Cntfr,
Fsip1, Eci2, Mpz, Anapc15, Plxnb1, Egfr, Ndufa13, Fbxl17, Dmp1, Xylb, Taf7, Ercc4, Slc37a4, Mtrf1, Tpgs2, Ccni, Otud1, Hint2, Rnd2, Bltp1, Krabd3, Rap2c, Csrp1, Aar2, Anxa11,
Henmt1, Tm2d1, Tgtp1, Zfp148, Fbxo22, Zfp719, Snrnp27, Zfp865, Vldlr, CN725425, Zc3h15, Kdf1, Timm10, Yme1l1, Atxn7l2, Rangap1, Fastkd1, Lgals8, Gm4861, Steap1, Il17rd, Shroom3, Usp35, Csnk1e, Slc36a2,
Tesmin, Slc4a9, Nrxn1, Tgfb3, Fh1, Spata33, Anp32a, Arxes1, Tgfbr1, Ggcx, Cideb, Cdc40, Jrk, Cog3, Mier3, Taf7l, Nectin1, Mzf1, Oprm1, Hnrnpul1, Abhd16a, Ptpru, Fmnl3, Rbis, Prkcb,
Zfp110, Arid5b, Stxbp4, Osbpl9, Smco4, Abhd14a, Ninj2, Chmp6, Myom3, Cnksr2, Tspan5, Zfp346, Tpd52l1, Pdgfrb, Cep120, Cdk1, Mettl25b, Mcmbp, Arhgdig, Stx12, Tepsin, Vps18, Mrpl24, Col9a2, Hdhd2,
Dexi, Pbrm1, Ndufa11, Mylk, Unc13d, Mmp16, Dhx29, E2f3, Art3, Cdon, Ticam1, Lap3, Slc35a1, Slc35b1, Immp2l, Nqo2, Tmem116, Gab2, Capzb, Abhd2, Bltp3b, Txnrd1, Sec61a2, Srcap, Pnpla3,
4930535I16Rik, Cep164, Lmtk2, Zap70, Myo1c, A930033H14Rik, Cep85l, Tbc1d2, Mettl13, Gtf2i, Tbc1d10b, Dpm1, Rrbp1, Tor1aip2, Parvb, Tdrd7, Caap1, Pex11b, Col4a5, Sf3b1, Apc2, Clic1, Psmb5, Cep41, Pfkfb2,
Ptpn14, Rplp2, Phyh, Ece2, Bzw2, Psmg3, Ibtk, Rpl9, Zdhhc21, Pck2, Col5a1, Nek5, Prss46, Crtc2, Rsrc2, Lpcat3, Pias3, Zfp316, Ssna1, Adprs, Aldh18a1, Sycp3, Zfp81, Spats2, Zbtb38,
Polg2, Lama2, Tm9sf4, Cct4, Faap20, Maml3, Ubxn7, Clcn5, Cpne2, Lrig1
